# Tetanus

Organism: Homo sapiens
Source: Enrichr library Rare Diseases GeneRIF ARCHS4 Predictions
Set type: genes associated with a disease
Resource: https://www.ncbi.nlm.nih.gov/gene/about-generif

Genes (200):
TNFRSF1B, FMNL1, HCLS1, RUNX3, TGFB1, ARRB2, ZC3H12A, THEMIS2, HLA-E, SPI1, PARVG, GNAI2, HLA-B, EHD1, TRAF1, HLA-A, ARHGEF1, PPM1M, NINJ1, NCF1, PLEKHO1, TAP1, LAPTM5, PLCB2, ARHGAP30,
IL16, IRF5, IL10RA, SMAP2, PLEKHO2, LCP2, IRF9, TRIM25, ARHGAP25, APOBR, SLC15A3, DOCK2, CTSZ, AMPD3, TEP1, SIRPA, SECTM1, NOD2, WAS, FCGRT, GPSM3, LILRB1, WIPF1, CYTH4, ELF4,
HCK, STK40, AP5B1, ADCY7, HLA-DMB, TFEB, KLF13, TBXAS1, ADORA2A, VASP, AKNA, PTPN6, SHKBP1, ITGAX, MPEG1, SBNO2, NLRC5, CORO1A, STAT6, DOK3, MYD88, CSF2RB, CD48, TNFRSF14, LGALS9,
NCF1C, GBP2, ABTB1, IL4R, MAN2B1, SUN2, EFHD2, ANXA11, CFP, MYO9B, PTPRE, TRIM22, TNIP1, RPS6KA1, SH3BP1, RIN3, LCP1, CCR5, PTK2B, SUSD6, PIK3AP1, ADA2, SELPLG, MYO1F, HLA-C,
SLC43A2, IRF1, SQOR, GRN, MX2, DENND1C, TMEM127, C5AR1, MVP, VSIR, ARPC1B, AOAH, PTAFR, RELB, LRRC25, SASH3, RHOG, CSK, HLA-DPB1, EHBP1L1, CD37, RAC2, CD53, APBB1IP, CYTH1,
CDC42SE1, HLA-DRB1, PRKCD, IL6R, EMILIN2, STX11, TNFAIP2, NFKB1, OGFR, NFKB2, MGAT1, LSP1, NADK, RNF19B, ARHGAP9, NCKAP1L, ARAP1, LILRA6, TYK2, PIK3R5, CD4, CD68, MOB3A, LRP10, TLR8,
TLR2, PARP10, LILRB3, TCIRG1, LITAF, ALOX5, OSCAR, GMIP, IL17RA, MYO1G, DOCK8, PPP1R18, RASAL3, CCDC88B, DPEP2, NCF4, COTL1, NFAM1, PIK3CD, ARHGAP27, UNC93B1, PSD4, CCR1, TYMP, CYBA,
ARHGAP45, NCF2, ADGRE5, LYN, NCF1B, FGD2, SIGLEC9, ARHGAP4, GRK2, LILRB2, EVI2B, ADAM8, SIPA1, FGR, RAPGEF1, CTSS, PILRA, BCL3, STXBP2, ITGAM, FERMT3, NBEAL2, ADGRE2, RASSF5, VAV1
